Organism: Rattus norvegicus
Source: Alliance of Genome Resources disease annotations
Evidence codes: IEA electronic annotation

Associated genes (2):
- Sry (sex determining region Y): implicated via orthology, IEA based on SRY (Hsa)
- Sry3A (sex-determining region Y protein 3A): implicated via orthology, IEA based on SRY (Hsa)

Disease: 46,XY sex reversal 1
A 46 XY sex reversal characterized by an XY karyotype, phenotypically female genitalia and failure to develop secondary sexual characteristics at puberty including menstruation that has material basis in hemizygous mutation in SRY on chromosome Yp11.2.
Identifier: DOID:0111778
Synonyms: 46,XY gonadal dysgenesis, complete, SRY-related; 46,XY sex reversal, SRY-related; Gonadal Dysgenesis, Xy Female Type; SRXY1
Parent terms: is a Y-linked monogenic disease; is a 46,XY complete gonadal dysgenesis; is a Ovotesticular Disorders of Sex Development
